GO term: monoatomic ion channel activity
Species: Mus musculus
Database: Gene Ontology annotations
Description: Enables the facilitated diffusion of a monoatomic ion (by an energy-independent process) by passage through a transmembrane aqueous pore or channel without evidence for a carrier-mediated mechanism. May be either selective (it enables passage of a specific ion only) or non-selective (it enables passage of two or more ions of same charge but different size).
Identifier: GO:0005216
Parent terms: is a monoatomic ion transmembrane transporter activity; is a channel activity
Child terms with annotated genes: voltage-gated monoatomic ion channel activity (173); monoatomic anion channel activity (105); monoatomic cation channel activity (324); mechanosensitive monoatomic ion channel activity (17); ligand-gated monoatomic ion channel activity (182); temperature-gated ion channel activity (4)
Aspect: molecular function
Evidence codes: IDA direct assay; IEA electronic annotation; IGI genetic interaction; IMP mutant phenotype; ISO sequence orthology; TAS traceable author statement

Genes annotated directly (18):
- Trpm1 (transient receptor potential cation channel, subfamily M, member 1): enables, IMP PMID:36179691; IEA
- Trpc6 (transient receptor potential cation channel, subfamily C, member 6): enables, IDA PMID:15194687
- Gjd3 (gap junction protein, delta 3): enables, IDA PMID:15879306; IGI with Gjc1 PMID:15879306
- Gabrb3 (GABRB3, gamma-aminobutyric acid type A receptor subunit beta 3): enables, IDA PMID:12183328; IEA
- Clcn3 (chloride channel, voltage-sensitive 3): enables, ISO
- Asic1 (acid-sensing ion channel 1): enables, ISO
- Cnga2 (cyclic nucleotide gated channel alpha 2): enables, IMP PMID:10798394; IEA
- Trpa1 (transient receptor potential cation channel, subfamily A, member 1): enables, IMP PMID:15483558; IDA PMID:15843607; IEA
- Asic2 (acid-sensing ion channel 2): enables, IDA (occurs in neuron; occurs in spinal cord) PMID:18256271; ISO
- Trpv1 (transient receptor potential cation channel, subfamily V, member 1): enables, IDA PMID:15194687; IEA
- Trpm8 (transient receptor potential cation channel, subfamily M, member 8): enables, IDA PMID:11893340; IDA PMID:15194687; ISO; IEA
- Trpv3 (transient receptor potential cation channel, subfamily V, member 3): enables, IDA PMID:15194687; IEA
- Gjc1 (gap junction protein, gamma 1): enables, IGI with Gjd3 PMID:15879306
- Calhm5 (calcium homeostasis modulator family member 5): enables, IDA PMID:41894331; IEA; ISO
- Cnga4 (cyclic nucleotide gated channel alpha 4): enables, TAS PMID:12649326; IEA
- Tmem120a (transmembrane protein 120A): enables, IDA PMID:32084332
- Chrna4 (cholinergic receptor, nicotinic, alpha polypeptide 4): enables, IDA PMID:11906696; IEA
- Kcnn2 (potassium intermediate/small conductance calcium-activated channel, subfamily N, member 2): enables, IDA PMID:18624921

Genes annotated directly: enables, IEA; ISO (8):
Chrna7 Trpm5 Kcna4 Kcnh2 Kcnd3 Scnn1g Kcnd2 Kcnk3

Genes annotated directly: enables, IEA (154):
Cacna1a, Cacna1b, Cacna1c, Cacna1d, Cacna1e, Cacna1f, Cacna1g, Cacna1h, Cacna1i, Cacna1s, Catsper1, Catsper2, Catsper3, Catsper4, Chrna1, Chrna10, Chrna2, Chrna3, Chrna5, Chrna6, Chrna9, Chrnb1, Chrnb2, Chrnb3, Chrnb4,
Chrnd, Chrne, Chrng, Cnga1, Cnga3, Cngb3, Gabra1, Gabra2, Gabra3, Gabra4, Gabra5, Gabra6, Gabrb1, Gabrb2, Gabrd, Gabre, Gabrg1, Gabrg2, Gabrg3, Gabrp, Gabrq, Gabrr1, Gabrr2, Gabrr3, Glra1,
Glra2, Glra3, Glra4, Glrb, Gria1, Gria2, Gria3, Gria4, Grid1, Grid2, Grik1, Grik2, Grik3, Grik4, Grik5, Grin1, Grin2a, Grin2b, Grin2c, Grin2d, Grin3a, Grin3b, Hcn1, Hcn2, Hcn3,
Hcn4, Htr3a, Htr3b, Hvcn1, Itpr1, Itpr2, Itpr3, Kcna1, Kcna10, Kcna2, Kcna3, Kcna5, Kcna6, Kcna7, Kcnb1, Kcnb2, Kcnc1, Kcnc2, Kcnc3, Kcnc4, Kcnd1, Kcnf1, Kcng1, Kcng2, Kcng3,
Kcng4, Kcnh1, Kcnh3, Kcnh4, Kcnh5, Kcnh6, Kcnh7, Kcnh8, Kcnma1, Kcnq1, Kcnq2, Kcnq3, Kcnq4, Kcnq5, Kcns1, Kcns2, Kcns3, Kcnu1, Kcnv1, Kcnv2, Nalcn, P2rx1, P2rx2, P2rx3, P2rx4,
P2rx5, P2rx6, P2rx7, Ryr1, Ryr2, Ryr3, Scn10a, Scn11a, Scn1a, Scn2a, Scn3a, Scn4a, Scn5a, Scn7a, Scn8a, Scn9a, Slc9c1, Tpcn1, Tpcn2, Tpte, Trpc4, Trpc5, Trpm2, Trpm3, Trpm4,
Trpv2, Trpv4, Trpv5, Trpv6

Shown not to apply (3):
- Tmem120b (transmembrane protein 120B): enables, IDA PMID:32084332
- Mcub (mitochondrial calcium uniporter dominant negative beta subunit): enables, IDA PMID:23900286
- Mlc1 (megalencephalic leukoencephalopathy with subcortical cysts 1 homolog (human)): enables, IDA PMID:15367490

Further genes annotated to more specific terms (256):
Scn4b Kcnj15 Atp5pd Kcne4 Kcnmb4 Anxa6 Ttyh3 Kcnj11 Cacng2 Ano5 Scnn1b Clca3a2 Kcnj2 Snap25 Faim2 Kcnj5 Kcnj6 Kcnj9 mt-Atp8 Kcnk13 Aqp6 Panx3 Clcnkb Best3 Kcnk2
Tmem37 Htr1b Mfsd8 Cacng4 Tmc2 Stim1 Clcn2 Apol8 Clcn5 Kcnab2 Lrrc8a Kcne5 Vdac3 Slc17a7 Tmc1 Ncs1 Kcnj1 Rimbp2 Kcnk18 Lrrc8b Clic1 Tmem175 Tmem38a Tmbim6 Slc17a8
Apol7c Calhm4 Apol9b Slc4a11 Sting1 Clic3 Atp5f1d Sec61a1 Cacng7 Clca3a1 Vdac2 Slc24a2 Lrrc8e Clcn4 Pkd2 Kcnk10 Chgb Abcc9 Ano8 Tmem38b Trpc2 Tmc5 Slc1a4 Piezo2 Atp5f1e
Ttyh1 Tmc3 Slc24a3 Fxyd4 Lrrc8c Kcnab1 Aqp1 Ano4 Kcnj13 Apol7a Tmem63b Clcn1 Cacnb4 Atp5mg Clca2 Lrrc38 Kcnj3 Mcoln2 Kcnk7 Slc24a5 Ano2 Atp5pf Clca1 Mcoln1 Chrm5
Tmem63c Kcnj10 Cachd1 Cacnb1 Cacng1 Clic5 Ccdc51 Psen1 Tmem63a Scn2b Kcnk6 Cacng5 Kcnmb1 Slc26a7 Scnn1a Calhm3 Cngb1 Kcnn1 Atp5po Clca4a Pex5l Stim2 Kcnk5 Pkdrej Apol10b
Tmco1 Cacnb2 Tmc7 Kcnab3 Slc24a1 Lrrc26 Kcnmb3 Trpm6 Lrrc52 Kcnt2 Kcnk4 Trpc1 Kcne2 Calhm2 Kcnj12 Cacng8 Trpm7 Apol11a Bsnd Orai2 Gpm6a Atp5f1b Pkd1l1 Clic6 Abcc8
Slc7a11 Kcnj8 Tmbim1 Clcnka Kcnk16 Ano7 Atp5pb Vdac1 Tmem43 Apol7e Kcnmb2 Kcnip2 Slc24a4 Slc17a6 Apol11b Pkd2l1 Tmem150c Asic3 Cacna2d2 Tmbim4 Cacnb3 Lrrc55 Clca4b Trpc7 Grina
Otop2 Piezo1 Kcnj14 Mcoln3 Ttyh2 Gphr Slc17a3 Tmc4 Kcnk12 Mcu Calhm1 Apol7b Nmur2 Pacc1 Cacna2d1 Tomm40 Oca2 Orai3 Cacng3 Pkd1l3 Atp5mc1 Ano10 Ano9 Trpc3 Tmem109
Pkd2l2 Tmc8 Slc6a4 Slc26a11 Otop3 Oprm1 Kcne1 Asic5 Atp5me Clic4 Slc26a8 Best2 Apol9a Calhm6 Lrrc8d Kcnn3 Pkd1 Slc1a7 Kcnj4 Tmc6 Best1 Slc1a1 Clca3b Apol10a Cacna2d3
Ghitm Orai1 Clcc1 Kcnk1 Atp5f1c Cftr Otop1 Bnip1 Pkd1l2 Tmem87a Scn3b Slc26a9 Cacna2d4 Kcne3 Clcn7 Kcnj16 mt-Atp6 Asic4 Ano6 Tspoap1 Clcn6 Atg5lrt Ano1 Kcnk9 Panx1
Kcnt1 Grm7 Atp5f1a Kcnn4 Atp5mf Unc80
